squamous cell carcinoma
Homo sapiens, Alliance of Genome Resources disease annotations

A carcinoma that derives from squamous epithelial cells.

Identifier: DOID:1749
Synonyms: epidermoid carcinoma; malignant squamous cell tumor; planocellular carcinoma; SCC; squamous carcinoma; squamous carcinomas
Parent terms: is a carcinoma; is a squamous cell neoplasm
Child terms with annotated genes: pharynx squamous cell carcinoma (3); conjunctival squamous cell carcinoma (1); malignant mesothelioma (29); vulva squamous cell carcinoma (4); laryngeal squamous cell carcinoma (22); skin squamous cell carcinoma (6); bladder squamous cell carcinoma (1); cervical squamous cell carcinoma (22); esophagus squamous cell carcinoma (110); lung squamous cell carcinoma (61); adenosquamous carcinoma (3); head and neck squamous cell carcinoma (66); basaloid squamous cell carcinoma (1); maxillary sinus squamous cell carcinoma (1); Aerodigestive Tract Squamous Cell Carcinoma (177)
Evidence codes: IAGP association of genotype and phenotype; IDA direct assay; IEA electronic annotation; IEP expression pattern; IMP mutant phenotype

Associated genes (44):
- CCND1 (cyclin D1): implicated, IAGP PMID:18548202
- OCA2 (OCA2 melanosomal transmembrane protein): implicated, IAGP PMID:24617981
- TLR9 (toll like receptor 9): marker, IEP PMID:17440926
- DUSP1 (dual specificity phosphatase 1): marker, IEP PMID:23892499
- IL2 (interleukin 2): implicated, IDA PMID:11023201
- GSTP1 (glutathione S-transferase pi 1): implicated, IAGP PMID:11511301
- WWOX (WW domain containing oxidoreductase): implicated, IAGP PMID:11956080
- KMT2C (lysine methyltransferase 2C): implicated, IAGP PMID:25303977
- XRCC5 (X-ray repair cross complementing 5): marker, IEP PMID:16497868
- CDKN2B (cyclin dependent kinase inhibitor 2B): marker, IEP PMID:18564286
- ING3 (inhibitor of growth family member 3): implicated via orthology, IEA based on YNG2 (Sce)
- NME1 (NME/NM23 nucleoside diphosphate kinase 1): marker, IEP PMID:8978595
- TP53 (tumor protein p53): marker, IEP PMID:9499192; IEP PMID:23776093 | implicated, IAGP PMID:22545084
- RNF6 (ring finger protein 6): implicated, IAGP PMID:12154016
- CCNE1 (cyclin E1): marker, IEP PMID:17471573
- FGFR2 (fibroblast growth factor receptor 2): marker, IEP PMID:17306351
- MANF (mesencephalic astrocyte derived neurotrophic factor): implicated, IAGP PMID:8971156
- ING4 (inhibitor of growth family member 4): implicated via orthology, IEA based on YNG2 (Sce)
- MMP2 (matrix metallopeptidase 2): marker, IEP PMID:21624249
- RPE65 (retinoid isomerohydrolase RPE65): marker, IEP PMID:16181461
- STAT3 (signal transducer and activator of transcription 3): implicated, IDA PMID:16043897
- CDKN1A (cyclin dependent kinase inhibitor 1A): marker, IEP PMID:9655223; IEP PMID:11028856; IEP PMID:10583111
- XRCC6 (X-ray repair cross complementing 6): marker, IEP PMID:16497868
- ANXA1 (annexin A1): marker, IEP PMID:8919037
- SOX2 (SRY-box transcription factor 2): marker, IEP PMID:23518916
- MTHFR (methylenetetrahydrofolate reductase): implicated, IAGP PMID:17627246
- FGF7 (fibroblast growth factor 7): marker, IEP PMID:17306351
- BCL2 (BCL2 apoptosis regulator): marker via orthology, IEA based on Bcl2 (Rno)
- SASH1 (SAM and SH3 domain containing 1): implicated, IAGP
- CTLA4 (cytotoxic T-lymphocyte associated protein 4): implicated, IAGP PMID:19622768
- FHIT (fragile histidine triad diadenosine triphosphatase): implicated, IAGP PMID:17467893
- IRAK1 (interleukin 1 receptor associated kinase 1): implicated, IMP PMID:24302991
- PLAU (plasminogen activator, urokinase): marker, IEP PMID:12866027
- VDR (vitamin D receptor): implicated, IAGP PMID:16950800; IAGP PMID:22213323
- HRAS (HRas proto-oncogene, GTPase): implicated, IAGP PMID:8453633
- ING1 (inhibitor of growth family member 1): implicated, IAGP PMID:10866301
- LTA4H (leukotriene A4 hydrolase): marker via orthology, IEA based on Lta4h (Rno)
- LZTS1 (leucine zipper tumor suppressor 1): implicated, IAGP PMID:10097140
- EGR1 (early growth response 1): marker, IEP PMID:11948124
- ING5 (inhibitor of growth family member 5): implicated via orthology, IEA based on YNG2 (Sce)
- RSPO1 (R-spondin 1): implicated, IAGP
- MMP9 (matrix metallopeptidase 9): marker, IEP PMID:21624249; IEP PMID:22178867; IEP PMID:18254958
- RIPK1 (receptor interacting serine/threonine kinase 1): marker, IEP PMID:19778795
- CFH (complement factor H): marker, IEP PMID:23938460

Further genes annotated to more specific terms (288):
ABL1, ACOD1, ACVR1B, ADA, ADAM3A, ADAR, ADIPOQ, AGAP2, AKT1, ALDH1A1, ARID2, ARPC1B, ARPC5, ATM, ATP6V1C1, ATRX, AXIN1, AXIN2, AZGP1, AZIN1, BAP1, BARHL2, BAX, BCL10, BCL2L1,
BHLHE41, BIRC2, BIRC3, BIRC5, BMI1, BMP6, BRCA1, BRCA2, BRINP2, BRINP3, BRIP1, BSG, BST2, CA12, CALR, CAMK2N1, CASP8, CAT, CAV2, CBLB, CBX2, CBX8, CCL2, CCL22, CCND2,
CCR2, CCR4, CD82, CDC25A, CDC25B, CDC25C, CDC73, CDH1, CDK4, CDKN2A, CHAF1B, CHRNA5, CHRNA7, CHRNB4, CLPTM1L, COL14A1, CSF1R, CTCF, CTNNB1, CTNND1, CTTN, CXCL8, CXCR4, CYCS, CYP1A1,
CYP1B1, CYP24A1, CYP2C19, CYP2C9, CYP2D6, CYP2E1, DAB2IP, DAXX, DCC, DDR1, DDR2, DDX5, DNMT3B, DOCK6, DPP4, DUSP6, E2F1, E2F3, EFNB2, EGFR, EHF, EHMT1, EHMT2, EMX2, EPB41L3,
EPHB4, ERBB2, ERBB3, ERBB4, ERCC1, ERCC6, EZH2, FANCA, FANCB, FANCC, FANCF, FANCG, FANCI, FANCL, FANCM, FAP, FAT1, FES, FGF9, FGFR3, FGFR4, FLT3, FMR1, FOS, FOSB,
FOSL1, FOSL2, FOXA1, FOXL2, FOXP3, FRZB, FUBP1, FXR1, FXR2, FYN, GAPDH, GJA1, GPX1, GPX3, GRB7, GSK3B, GSTM1, GSTT1, H2AX, HEIH, HGF, HOXB7, HP, HTRA1, IDH1,
IDH2, IFITM1, IFNG, IL10, IL13RA2, IL1B, IL33, IL33R, IL6, IL7R, JAK2, JAK3, JMJD6, JUN, JUNB, JUND, KAT2B, KDM4C, KDM5B, KDM6A, KMT2D, KNSTRN, KRT16, KRT7, LAMC2,
MAP2K4, MAP3K1, MBD4, MCAM, MCPH1, MET, MGMT, MIR10A, MIR127, MIR136, MIR154, MIR155, MIR187, MIR192, MIR193A, MIR200B, MIR20A, MIR21, MIR210, MIR221, MIR222, MIR31, MIR31HG, MIR3662, MIR432,
MIR4458, MIR494, MIR497, MIR585, MIR9-3, MIR944, MLH1, MMP14, MSH2, MTUS1, NAIP, NAT2, NCOA2, NF2, NLRP1, OGG1, PAGR1, PBX3, PDPN, PLCG1, POLE, PRDX2, PREX2, PSMB9, PTCH1,
PTEN, PTGER2, PTGIS, PTK2, PTPN13, PTPRJ, PTPRT, RAD21, RAD52, RELA, RICTOR, RUNX1, RUNX2, RUNX3, SERPINE1, SETD2, SETD5, SFN, SFTPB, SKP2, SLC16A10, SLC1A5, SLC3A2, SLC7A11, SLC7A5,
SMAD3, SMO, SOCS1, SOX30, SPEN, SPINK5, SRC, SRSF1, SRSF2, SULT1A1, TAP1, TAP2, TERT, TET2, TET3, TGFB2, TGFBR1, TGFBR2, TIMP2, TMBIM6, TNF, TNFAIP3, TNFRSF10A, TNFRSF10B, TNFRSF4,
TNFSF4, TP73, TRAF7, TTR, TYMP, WNT11, WRAP53, WT1, XDH, XPC, XPO1, XRCC1, ZPBP2
